miRNA-mediated post-transcriptional gene silencing
Macaca mulatta, Gene Ontology annotations

A post-transcriptional gene silencing pathway in which regulatory microRNAs (miRNAs) elicit silencing of specific target genes. miRNAs are endogenous 21-24 nucleotide small RNAs processed from stem-loop RNA precursors (pre-miRNAs). Once incorporated into a RNA-induced silencing complex (RISC), miRNAs can downregulate protein production by either of two posttranscriptional mechanisms: endonucleolytic cleavage of the RNA (often mRNA) or mRNA translational repression, usually accompanied by poly-A tail shortening and subsequent degradation of the mRNA. miRNAs are present in all the animals and in plants, whereas siRNAs are present in lower animals and in plants.

Identifier: GO:0035195
Synonyms: gene silencing by microRNA; gene silencing by miRNA; microRNA-mediated gene silencing
Parent terms: is a regulatory ncRNA-mediated post-transcriptional gene silencing
Child terms with annotated genes: miRNA-mediated gene silencing by inhibition of translation (12); miRNA-mediated gene silencing by mRNA destabilization (5); pre-miRNA export from nucleus (1)
Aspect: biological process
Evidence codes: IBA biological aspect of ancestor; IEA electronic annotation

Genes annotated directly (3):
- TNRC6A (trinucleotide repeat containing adaptor 6A): involved in, IBA; IEA
- TNRC6B (trinucleotide repeat containing adaptor 6B): involved in, IBA
- TNRC6C (trinucleotide repeat containing adaptor 6C): involved in, IBA; IEA

Genes annotated directly: involved in, IEA (4):
- CNOT1 (CCR4-NOT transcription complex subunit 1)
- DHX9 (DExH-box helicase 9)
- EIF6 (eukaryotic translation initiation factor 6)
- MOV10 (Mov10 RNA helicase)

Further genes annotated to more specific terms (14):
AGO1, AGO2, AGO3, AGO4, AJUBA, CNOT6, CNOT7, CNOT8, EIF4G1, LIMD1, TRIM71, WTIP, XPO5, ZFP36
